negative cofactor 2 complex
Drosophila melanogaster, Gene Ontology annotations

A heterodimeric protein complex that can stably associate with TATA-binding protein on promoters, thereby preventing the assembly of transcription factors TFIIA and TFIIB and leading to repression of RNA polymerase II transcription. The two subunits, NC2alpha (Drap1) and NC2beta (Dr1), dimerize through histone fold domains of the H2A/H2B type present in the amino termini.

Identifier: GO:0017054
Parent terms: is a RNA polymerase II transcription repressor complex
Aspect: cellular component
Evidence codes: IBA biological aspect of ancestor; IEA electronic annotation

Genes annotated directly (2):
- NC2alpha (Negative Cofactor 2alpha): part of, IBA
- NC2beta (Negative Cofactor 2beta): part of, IEA; IBA
